PFOCR Pathway Figure Associations 2024
Organism: Homo sapiens
Source: Harmonizome
Sets of genes/proteins extracted from pathway figures in research publications using optical character recognition, updated for 2024

PMC10978726__F3: CDK2, CUL1, SKP1, SKP2
  SKP2-p27 axis (Pathway Figure Optical Character Recognition, )
PMC198547__F8: AGRP, MC4R, NPY, POMC, STAT3
  Leptin action on the TRH neuron (Pathway Figure Optical Character Recognition, )
PMC1934518__F2: CD9, CDH1, EPCAM
  Ligands identified for EpCAM and possible functions related to them (Pathway Figure Optical Character Recognition, )
PMC11088339__F2: SMAD2, SMAD3, SMAD4
  The transforming growth factor B (TGFB) signaling pathway in cardiac fibrosisTGFB regulate phenotypes of the cells through activation of mothers against decapentaplegic (SMAD)-related pathway together with p38 pathway (Pathway Figure Optical Character Recognition, )
PMC2490739__F8: PCNA, SPR, SSB
  Scheme summarizing the differential effect of PARP-1 inhibition versus silencing on SSB repair via the BER pathway (Pathway Figure Optical Character Recognition, )
PMC2672887__F1: ISG15, RAC1
  Model for the regulation of type 1 interferon signalling by filamin B (Pathway Figure Optical Character Recognition, )
PMC11262449__F1: INSR, IRS1, IRS2
  Genes involved in glucose sensing, the reward system, sweet taste receptors, the endocannabinoid system, and insulin mediated glucose uptake found to have SNP associations with dietary sugar intake and/or cardiometabolic risk factors in children (Pathway Figure Optical Character Recognition, )
PMC10388482__F9: VEGFA, VEGFB, VEGFC
  SALL4 promotes angiogenesis in gastric cancer by regulating VEGF expression and targeting SALL4/VEGF pathway inhibits cancer progression (Pathway Figure Optical Character Recognition, )
PMC305600__F7: EGFR, SHE, SRC, STAT3
  An EGF receptor/Ral-GTPase signaling cascade regulates c-Src activity and substrate specificity (Pathway Figure Optical Character Recognition, )
PMC11087724__F1: MTOR, RHEB, TSC1, TSC2
  AMPK/mTOR signaling pathway involved in regulation of feed intake in chickens (created with BioRender (Pathway Figure Optical Character Recognition, )
PMC10903931__F1: PEMT, PSD, TG
  Hepatic phospholipid biosynthesis pathways (Pathway Figure Optical Character Recognition, )
PMC3143377__F3: BLNK, BTK, MTOR
  Molecular Targeted Approaches in Mantle Cell lymphoma. (Pathway Figure Optical Character Recognition, )
PMC10217969__F5: FAS, GBE1, GYG1, TREH
  Transcriptome and Metabolome Reveal Distinct Sugar Accumulation Pattern between PCNA and PCA Mature Persimmon Fruit (Pathway Figure Optical Character Recognition, )
PMC10295080__F1: CUL3, GCLM, KEAP1, TXNRD1
  Nrf2 signalling pathway (Pathway Figure Optical Character Recognition, )
PMC10648128__F5: CA3, LAT, PIR
  DEGs belonging to the gap junction signaling pathway in the hippocampus (magenta) and frontal cortex (red) of OXYS rats at PND3 and PND10 (Pathway Figure Optical Character Recognition, )
PMC11172744__F7: ADPGK, GPD2, LAT, PLCG1, ZAP70
  After TCR stimulation, two signaling pathways are induced via 3,4,5-triphosphate (IP3) and diacylglycerol (DAG) (Pathway Figure Optical Character Recognition, )
PMC2631402__F4: BNIP3, NOD1, NOD2, SDHA
  The Legionella pneumophila replication vacuole: making a cozy niche inside host cells (Pathway Figure Optical Character Recognition, )
PMC1965265__F6: BMP4, BMP7, FGF10, NKX3-1, SHH
  A schematic representation of differential testosterone action on morphoregulatory gene expression in the rat VP and LP lobes (Pathway Figure Optical Character Recognition, )
PMC2525561__F4: ELOVL1, ELOVL2, ELOVL3, ELOVL4, ELOVL5
  Schematic diagram of in vivo n3 VLC-PUFA biosynthetic pathway mediated by ELOVL4 and other ELO families [modified after Suh and Clandinin ()] (Pathway Figure Optical Character Recognition, )
PMC2536824__F4: EDNRA, FN1, FOXP1, MAPK10, SKIL, TIA1
  Ingenuity Pathway Analysis (IPA) of genes specifically overexpressed in B1-Arg389 transgenic mouse hearts (Pathway Figure Optical Character Recognition, )
PMC2546909__F1: CCR5, TG, TIAM1
  Signal transduction pathway elicited by Env interaction with CCR5 required for Rac-1 activation and membrane fusion (Pathway Figure Optical Character Recognition, )
PMC2171390__F7: FYN, GAB2, LYN, RHOA
  Calcium-independent microtubule-dependent pathway is required for FcɛRI-mediated degranulation in mast cells (Pathway Figure Optical Character Recognition, )
PMC2940871__F3: PGM2, RPE, XDH, XK
  Metabolic reactions involving the PGM2 (adapted from []) (Pathway Figure Optical Character Recognition, )
PMC2254474__F1: ADO, GFAP, GRB2, JUN, RHOA
  P2Y receptor-mediated signalling cascades in C6 cells (Pathway Figure Optical Character Recognition, )
PMC2666388__F1: ACY1, ADAM10, APOE, SORL1
  DHA, NPD1, and BAPP-derived AB peptide signaling circuits in homeostatic aging and in AD (Pathway Figure Optical Character Recognition, )
PMC1852756__F2: GEM, PHAX, PRMT5, RAN, TGS1, XPO1
  The small nuclear ribonucleoprotein biogenesis pathway (Pathway Figure Optical Character Recognition, )
PMC1316260__F6: EGF, PLCG1, SHE
  Computational modelling of the receptor-tyrosine-kinase-activated MAPK pathway (Pathway Figure Optical Character Recognition, )
PMC2432084__F9: CDK2, GSK3B, SKP2
  p27Kip1 nuclear localization and cyclin-dependent kinase inhibitory activity are regulated by glycogen synthase kinase-3 in human colon cancer cells (Pathway Figure Optical Character Recognition, )
PMC10417677__F3: IL6, NLRP3, TNF
  Anti-inflammatory mechanism of MBPs (Pathway Figure Optical Character Recognition, )
PMC10779870__F11: TNF, TRAF2, TRAF3
  KEGG TNFA signaling and its association with the PI3K-AKT signaling pathway (Pathway Figure Optical Character Recognition, )
